Organism: Mus musculus
Source: ChIP-Atlas target genes
Method: ChIP-seq peaks within 1 kb of the transcription start site, averaged over public experiments; at most 1,000 genes are listed

Genes ranked by mean peak score (1000):
Jund Dusp8 Dynll2 Dynll1 Zbtb21 Kmt2e Jun Ywhah Heca Pdap1 Bud31 Ube2h Nf1 Sik1 Rpp38 Tead1 Map4 Wdr82 Zfp687 Btg2 Usp22 Cic Ppp2r2d Mapk1ip1 Dennd5a
Zfp438 Rassf1 Atxn7 Casc3 Ptprs Rab30 Ensa AW549877 Nr1d2 Tiprl Sfi1 Zfp706 Arhgap26 Klhl12 Ppm1a Tmem198 Chpf Btaf1 Herpud1 Trappc1 Cntrob Bcas2 Mxd1 Ppfia3 Ubap1
Chmp7 Tmem250 Kctd5 Zfp335 Ccni 2010109A12Rik Dvl1 Rhob Cd2ap Abhd2 Klf6 Rnf44 Braf Ddx5 Cep95 Ext1 Uvssa Bsdc1 Mrtfa Tpt1 Rccd1 Bcl10 Birc2 Hivep1 Pak1
Foxo3 Galnt11 Pafah1b1 Coq7 Cycs Ccnl1 Samd4b Homer1 Mterf1a Prcd Psph Cct6a Hjurp A730008H23Rik Gmfg Pnrc1 Sidt2 Pdcl3 Myh10 Oxnad1 Dph3 Vps37b Nlk Tra2a Stk38l
Rab5b Mterf1b Rab1a Ilrun Klf11 Ppp2r2a Mrpl16 Mrps23 Senp2 Hlf Skic2 Nelfe Otud7a Btg1 Cdip1 Letm2 Usp36 Rpl26 Pitpnb Dusp1 Nsun6 Arl5b Hsp90ab1 Bcl2l13 Phlpp1
Ddit3 Zfp711 Zbtb11 Golph3 Ipo5 Myl6 Arih1 Kif11 Zfp593 Ubn1 Glyr1 Lekr1 Cds1 Crebzf Zgrf1 Larp7 Zfp184 Filip1l Ppp1r11 Dusp10 1700056E22Rik Cystm1 Ddx42 Ccdc47 Nrip3
Usp32 Kmt2c Trmt2a Ranbp1 Celf6 Gnao1 Purb Tmem248 Ubald1 Nup42 Ndufa10 Rap2a Wars2 Slc20a1 Orc5 Magi3 Mturn Dnajc27 Rbm4b Mrpl38 Bacc1 Dynlt1f Dynlt1c Ift81 Map1lc3a
Zfp868 Fam53a Tmem219 Ythdf3 Iba57 Rnf32 Tmem183a Sp2 Leng8 Sphk2 Rpl18 Trap1 Csf2ra Nudt18 Polr1has Polr1h Lyset Moap1 Clk4 BC049762 Gmeb2 Prmt9 Gtpbp4 A430005L14Rik Polr2j
Rps29 Ankrd11 Tle4 Sp1 H4c1 H3c1 Nedd1 Crocc Coa7 Golga5 Insig1 Serinc3 Ube2d2a Scyl2 Zscan20 Dctn2 Med21 Tecpr2 Cinp Naf1 Pabpn1 Tle6 Mapre1 Clcn4 Sil1
Hdac4 Usp2 Lmbrd1 Unk Srrd Hps4 Txnl4b Dhx38 Stxbp3 Ppp2ca Smim7 Septin2 Hdlbp Dcaf7 Fbxo33 Syt11 Amn1 Elovl5 Ing3 Socs2 Gpbp1 Eef2 Myef2 Wsb1 Pafah1b2
Pmaip1 Ncaph Scrt1 Lancl2 Tmem184b Atg5 Zwint Zfand5 Gtf3c1 Katnip Ilf3 Pnpla8 Sik3 Tbcc Sult4a1 Sppl3 Nol8 Cenpp Skil Timp3 P2rx4 Josd1 Atp13a3 Styxl1 Mdh2
Elp1 Abitram Sik2 Zfp617 Camk2d Hic2 Ralgapb Zfp523 Ap2a1 Spring1 Rnft2 Slc30a5 Ppan Ehd4 Ccdc15 Cse1l Odf2l Pdp1 Taco1 Atp6v0c Irf2bpl Nars2 Rfx2 Napa Zscan18
Utp18 Ppp1r15b Mbtd1 Ptp4a1 Akirin1 Aasdh Ubn2 Plk3 Vamp3 Htt Coq10b Psmb2 Tmc7 Pdpr Prkd2 Cltb Yif1b Ppm1d Kif5c Adnp2 Xrn2 Coq5 Actr1b Srp54c Srp54b
Taf2 Ncaph2 Lmf2 Hspa5 Hnrnpl Snrk Pus10 Lyrm1 Dcun1d3 Atg16l2 Tle1 Polb Cdkn2b Atg7 Pcna Cyth2 Ammecr1l Slc35e1 Dusp16 Dcaf15 Inpp5a Trmt5 Slc38a6 Slc35a4 Apbb3
Elmo2 Thoc2l Fignl1 1700030J22Rik Cdc42 Rab5a Hspa8 Ppard Skp1 Ccdc28a Srp54a Rel Prc1 Zswim7 Ttc19 Creb5 Ift172 Rnf38 BC048403 Matcap2 Paqr3 Fam220a Zfp869 Zfp119a Pcnp
Nup58 Zfp277 Dock4 Fam53c Osbpl9 Yju2b Pogk Ndufb5 Mrpl47 Tmem39a Clic4 Efcab14 Zfp426 Ddx17 Klc1 Ubr4 Kifc5b Ric8b Tex14 Rad51c Gatad2a Tsc22d2 Higd1a Hnrnpa3 Sipa1l1
Mdc1 Bnip3l Gna12 Rprd1a Aktip Rheb Crkl Ywhaz A130010J15Rik Lsm12 Aunip Msi2 Acot7 Ctnnd1 Atp2b1 Zfr2 Tbc1d15 D5Ertd579e Zfp619 Ube2b Brd4 Mien1 Iws1 Anapc10 Abce1
Topbp1 Smim14 Usp38 Dck Hgsnat H2az2 Fam117b Pwwp2a Stard3nl Armc5 Zfp696 Kif18a Syf2 Slain2 Opa3 Zfp119b Hspe1 Hspd1 Iars1 Ptpn4 Saraf Rbm18 Mrrf Errfi1 Clcn3
Mapk6 Tm9sf3 Rnf113a2 Becn1 Zcwpw1 Mepce Ppm1b Zfp959 Dcaf11 Fosb Itfg2 Lrrc59 Tanc2 Rab11b Btbd18 Pot1a Wdr70 Knl1 D8Ertd738e Sde2 Ranbp6 Lbr Eif1 Cmss1 Nlrx1
Elp5 Ctdnep1 Atad2b Xkr4 Ppp2r5a Trp53inp2 Sft2d1 Ptpru Dld Arfgap2 Spag9 Hmgcs1 Rnf11 Inpp4a Fam76b Cep57 Trpc1 Xrcc6 Desi1 Nup133 Pan2 Osbp Dhx33 Zfp655 Csnk1g2
Lonp1 Catsperd Prmt5 Gpcpd1 Phf20 Yme1l1 Mastl Ptpn11 Cyb5r4 Atp6v0a1 Rps6kl1 Mief1 Serf2 Rap1b Calm2 Sgta 1700066M21Rik Ociad1 Sun1 Atxn1l Lrrc8a Ogfod1 Nudt21 Nek1 Arf2
Ice2 Tbc1d10a Afg2a Nudt6 Srsf11 Pdhb Dnaja2 Arhgef7 Adissp Rce1 Rab6a Katnb1 Rundc3a Atg16l1 Mlf2 Srsf3 Tpst2 Abhd11 Srsf2 Mfsd11 Uba6 Atp5f1d Ppig Slc25a28 Tmem86a
Mapkapk5 Rnf7 Srm Pole4 Dhcr7 Kxd1 Churc1 Sugt1 BC031181 Prr3 Gnl1 Garin5a Emc10 Ubqln1 Lrrc40 Slc25a3 Rev3l Ist1 Rpl27a Thoc1 Sar1a Mpzl3 2310033P09Rik Pef1 Usp37
Cnot9 Ascc3 Chd1 Zdbf2 Pknox1 Hsp90aa1 Dhx36 Ranbp2 Hnrnpdl Enoph1 Csnk1d Pgap2 Nup98 Snrpa Pak2 BC024978 Lzts3 Cox18 Pkia Dusp3 Trmt10a Mttp Tprg1l Hnrnpa2b1 Klf7
Tmem87b Polr2m Skic8 Kifc1 Rundc3b Sh3gl2 Hlcs Evi5l Tcf25 Mindy2 Mrpl54 Fscn1 Cfap20 Sdhb Uchl5 Ro60 Slc25a25 Nop16 Higd2a Slc31a1 Ppfia1 Fkbp15 Pnpla3 Pja2 Ndel1
Rpl22l1 Cct4 Cdv3 Cbx8 Cbx3 Clptm1l Tesk1 Rpl9 Rogdi Lias Impdh2 Elac2 Trim52 Eif4a1 Stmn1 Ppfibp1 Chmp2a Maff Ctc1 Umps Asmt Idi1 Ralgapa1 Gtpbp10 Focad
Casp8ap2 Tubb2a Jmy Acsf3 Sspn Syn1 Xpnpep3 St13 R3hdm2 Trnt1 Gtf2a2 Ormdl3 Mrpl49 Fau Daam1 Papola Mdm2 Rbis Cry2 Btbd9 Morf4l1 Alkbh5 Cstf3 Entpd4b Entpd4
Dgat1 Spata7 Dnajb9 Taf4b Megf9 Colgalt1 Usp42 Ythdc2 Ogdh Pard6a Lrguk Acd Fam174a Pex11g Mlf1 Fbxo48 Appbp2 Erf Zfp963 Clpb Stt3a Ltv1 Ints7 Dtl Pibf1
Dis3 Ccl27a Tmem97 Ino80 Parp2 Tmem120b Bcl7b Ube2d3 Rrp1 Zfyve26 Rad51b Dctn4 Khsrp Tars1 Hexim2 Rtn3 Coq2 Ccnt1 Amd2 Amd1 Zfp367 Timm8b Sdhd Snapc1 Dtymk
Ahi1 Zfyve21 Xrcc3 Rps9 Slx4ip Mkks Srpra Sap130 Foxred1 Jak1 Cdk5rap3 Ss18l2 Tfg Yy1 Vgf Snrpg Oaz1 Tbck Dguok Aimp1 Dst Bend6 Gk5 Mapk8 Adipor1
Ufsp2 Cfap96 Srp19 Efr3a Cep72 Zmym2 Mex3d Top1 Samd8 Mars1 Eif3d Stat3 Habp4 Bdp1 Hspa14 Cep55 Cdnf Phf8 Abcf3 Rsrp1 Dnajc1 Xkr6 Canx Vps26a 9530068E07Rik
Laptm4b Tom1l2 Drc3 Noc4l Ddx51 Rfc4 Flad1 Tinf2 Prrc2c Fn1 Snd1 Nkrf Gli3 Phospho2 Cfap210 Rabgef1 Mlh1 Epm2aip1 Ndc80 Lztfl1 Cep83 Scg2 Cnnm4 Map9 Ufsp1
Adpgk Gls Uspl1 Mvk Mmab Zfyve27 Rnps1 Lysmd3 Hacl2 Tm9sf4 Elavl1 Dnpep Tmub2 Map3k4 Ppp1r15a Plekha4 Mrm3 Glod4 Ppp1r12c Ahcyl1 Trib1 Adrm1 Csde1 Tbrg4 Gabarapl2
Tecpr1 Rab10 Ccna2 Zmym5 Tom1 Srsf6 Glcci1 Nabp1 Sumo2 Zfand2b Oser1 Atl2 Etf1 Zfp266 Fbh1 Ankrd16 Rfx3 Dgcr6 Paip2b Oxa1l Per3 Pskh1 Ggct Dhx40 Gpx4
Nacad Fdft1 Zfp473 Vrk3 Ankrd40 Tspyl1 Mafg Ogfr Stk16 Glb1l Med31 4930563E22Rik Ptpn23 Ttbk1 Mcam Gm5165 Pla2g6 Ywhag Pura Gnpnat1 Rnf157 Nrdc Rela Ankhd1 Ube3c
Zfand2a Nup214 Ift57 E4f1 Akap11 Kat6b Trmo Myo6 Clk1 Yars1 S100pbp Atp6v0b Sinhcaf Shcbp1 Gars1 6430548M08Rik D3Ertd751e Tpm4 Plekhh1 Gosr2 Cltc Mocs3 Dpm1 Trim45 Ppp2r5b
Slc30a1 Dnttip1 Osgepl1 Lmtk2 Apmap Aifm2 Zwilch Rpl4 Abcf1 Msmo1 Cdc5l Taf11 Strap Myo9b Haus8 Smdt1 Nolc1 Bbs5 Emc7 Dynlt1a Dus4l Cog5 Myl12a Cdk11b Sf3b2
Clasp2 Scfd1 Rad1 Man1b1 Brix1 Nek11 Aste1 Ssu72 Dnajb12 Ints12 Gstcd Sharpin Maf1 Xrn1 Hip1 Trp53bp1 Yeats2 Nrbf2 Maea Kdm4b Rnmt Kbtbd3 Mims1 Aasdhppt Rnf166
Ctu2 Rnf141 Lclat1 Gzf1 Cdc20b Mfn2 Slc25a26 Fam131a Ccdc169 Maco1 Ivns1abp Cmtr2 Snx5 Mgme1 Ipo11 Hbp1 Tm2d2 Adam9 Uqcrfs1 Ercc1 Nectin2 Birc5 Gng7 Ocel1 Kif15
1110059G10Rik Afg3l2 Rpl21 Tra2b Fam76a Stk25 Cdc14b Azin1 Zfp598 Tbc1d9 Wdr45b Mettl4 Pea15a Ell2 Brca2 Sec23a Orai1 Rpl13 Tpp2 Rab6b Tbc1d32 Kat7 Hnrnph1 Pigf Ldah

Factor: Atf7 (activating transcription factor 7)
